protein kinase activity
Homo sapiens, miEAA, miRPathDB GO Molecular function mature

microRNAs (112):
- hsa-miR-4310
- hsa-miR-33a-5p
- hsa-miR-199a-3p
- hsa-miR-4524b-5p
- hsa-miR-519a-3p
- hsa-miR-6838-5p
- hsa-miR-518c-3p
- hsa-miR-3927-5p
- hsa-miR-193b-3p
- hsa-miR-181a-5p
- hsa-miR-221-3p
- hsa-miR-214-3p
- hsa-let-7a-5p
- hsa-miR-130b-3p
- hsa-miR-4519
- hsa-miR-33b-5p
- hsa-miR-1255b-5p
- hsa-miR-215-5p
- hsa-miR-92a-3p
- hsa-miR-205-5p
- hsa-miR-181b-5p
- hsa-miR-376c-3p
- hsa-miR-4505
- hsa-miR-892b
- hsa-miR-744-5p
- hsa-miR-34c-5p
- hsa-miR-3201
- hsa-miR-185-5p
- hsa-miR-106a-5p
- hsa-miR-583
- hsa-miR-139-5p
- hsa-miR-200a-3p
- hsa-miR-182-5p
- hsa-miR-125b-5p
- hsa-miR-206
- hsa-miR-15b-5p
- hsa-miR-424-5p
- hsa-miR-195-5p
- hsa-miR-100-5p
- hsa-miR-519c-3p
- hsa-miR-152-3p
- hsa-miR-518a-3p
- hsa-miR-29b-3p
- hsa-miR-4799-5p
- hsa-miR-1255a
- hsa-miR-146a-5p
- hsa-miR-4524a-5p
- hsa-miR-103a-3p
- hsa-miR-1246
- hsa-miR-148a-3p
- hsa-miR-378a-3p
- hsa-miR-518d-3p
- hsa-miR-29a-3p
- hsa-miR-1277-5p
- hsa-miR-497-5p
- hsa-miR-7157-5p
- hsa-miR-515-3p
- hsa-miR-107
- hsa-miR-1233-5p
- hsa-miR-133b
- hsa-miR-128-3p
- hsa-miR-26b-5p
- hsa-miR-582-5p
- hsa-miR-93-3p
- hsa-miR-1-5p
- hsa-miR-155-5p
- hsa-miR-130a-3p
- hsa-miR-198
- hsa-miR-6765-5p
- hsa-miR-199a-5p
- hsa-miR-21-5p
- hsa-miR-486-3p
- hsa-miR-126-3p
- hsa-miR-9-5p
- hsa-miR-218-5p
- hsa-miR-27a-3p
- hsa-miR-19b-3p
- hsa-miR-153-5p
- hsa-miR-26a-5p
- hsa-miR-503-5p
- hsa-miR-196b-5p
- hsa-miR-4791
- hsa-miR-425-5p
- hsa-miR-135a-5p
- hsa-miR-125a-5p
- hsa-miR-518b
- hsa-miR-302a-5p
- hsa-miR-519b-3p
- hsa-miR-200c-3p
- hsa-miR-203a-3p
- hsa-miR-3191-5p
- hsa-miR-145-5p
- hsa-miR-22-3p
- hsa-let-7c-5p
- hsa-miR-5696
- hsa-miR-200b-3p
- hsa-miR-16-5p
- hsa-miR-141-3p
- hsa-miR-138-5p
- hsa-miR-101-3p
- hsa-miR-490-5p
- hsa-miR-429
- hsa-miR-19a-3p
- hsa-miR-190a-3p
- hsa-miR-451a
- hsa-miR-96-5p
- hsa-miR-34a-5p
- hsa-miR-5787
- hsa-miR-24-3p
- hsa-miR-140-5p
- hsa-miR-6778-5p
- hsa-miR-15a-5p
